Msl1
Mus musculus, miEAA, miRTarBase mature

microRNAs (11):
mmu-miR-344f-3p mmu-miR-1969 mmu-miR-758-3p mmu-miR-362-5p mmu-miR-425-5p mmu-miR-693-5p mmu-miR-466o-3p mmu-miR-3068-5p mmu-miR-17-5p mmu-miR-3064-3p mmu-miR-466m-3p
